Compound: levodopa
Species: Homo sapiens
Database: DrugCentral

Targets (6):
- DRD1 (dopamine receptor D1): agonist; mechanism of action; gpcr
- DRD2 (dopamine receptor D2): agonist; mechanism of action; gpcr
- EGFR (epidermal growth factor receptor): pIC50 5.541; kinase
- FYN (FYN proto-oncogene, Src family tyrosine kinase): pIC50 5.668; kinase
- LCK (LCK proto-oncogene, Src family tyrosine kinase): pIC50 5.428; kinase
- SLC7A5 (solute carrier family 7 member 5): pIC50 4; transporter
